Organism: Xenopus laevis
Source: Xenbase phenotype annotations

Genes whose perturbation gives this phenotype (4):
- wnt11b.L (wingless-type MMTV integration site family, member 11B L homeolog): morpholino injection PMID:24058481
- wtip.L (WT1 interacting protein L homeolog): morpholino injection PMID:27062996
- prickle3.L (prickle homolog 3 L homeolog): morpholino injection PMID:27062996
- wtip.S (WT1 interacting protein S homeolog): morpholino injection PMID:27062996

Phenotype: abnormally localised cilium in gastrocoel roof plate
Abnormal location of the cilium in the gastrocoel roof plate.
Identifier: XPO:0141591
Synonyms: abnormal position of cilium in gastrocoel roof plate
